PMC4995519-srep31602-s2.xls-shPBRM1 HEK293 cDNA From 200 ce-Description Number Of ONT MinION Or PacBio RS II Reads Per Gene Isoform For The shPBRM1 HEK-293 cDNA From 200 Cells EPHA3
Homo sapiens, Enrichr library Rummagene kinases

Study: PMC4995519
Set type: gene sets mined from supplementary tables of open-access papers
Resource: https://rummagene.com/

Genes (1682):
AASDHPPT, ABHD10, ABRACL, ABT1, ACBD6, ACLY, ACOT13, ACOT7, ACOT9, ACP1, ACTB, ACTG1, ACTR10, ACTR2, ADI1, ADK, ADNP, ADPRM, ADSL, ADSS2, AEN, AFDN, AGBL5, AHSA1, AIMP2,
AK3, AKR1A1, AKR1B1, ALAD, ALDOA, ALG13, ALG14, ALG8, ANAPC11, ANAPC16, ANK2, ANKRD40, ANKRD6, ANO4, ANP32E, ANXA1, ANXA2, ANXA2P2, ANXA5, AP1AR, AP1S2, AP2B1, AP3M1, AP3M2, AP3S1,
AP5S1, APEX1, APOO, APRT, ARB2A, ARF1, ARHGAP11A, ARHGAP17, ARHGAP22, ARID2, ARID4B, ARIH2, ARL16, ARL6IP1, ARL6IP5, ARMC1, ARMCX6, ARNT, ARPC1A, ARPC4, ARPP19, ASAH1, ASNS, ASPM, ATAD2,
ATAT1, ATF4, ATIC, ATOX1, ATP11B, ATP2B1, ATP5F1A, ATP5F1B, ATP5F1C, ATP5F1E, ATP5F1EP2, ATP5IF1, ATP5MC1, ATP5MC2, ATP5MC3, ATP5ME, ATP5MG, ATP5MGL, ATP5MJ, ATP5MK, ATP5PB, ATP5PD, ATP5PF, ATP5PO, ATP6AP2,
ATP6V0E1, ATP6V1B2, ATP6V1E1, ATP6V1F, ATP6V1G1, ATP6V1H, ATRAID, ATRN, ATRX, ATXN7L3B, AURKAIP1, AVPI1, B2M, B4GALT6, BABAM2, BAD, BAHD1, BANF1, BCAP29, BCAP31, BCCIP, BCDIN3D, BET1, BEX3, BIRC5,
BLOC1S2, BLOC1S6, BLVRA, BNIP3L, BOD1L1, BOLA2, BOLA2B, BOLA3, BRCC3, BRD3, BRK1, BRPF3, BTBD6, BTF3, BTF3L4, BUB3, BZW1, C1QBP, CA2, CACYBP, CADM1, CALM1, CALM2, CALM3, CALR,
CALU, CAMK2D, CAMLG, CAMSAP1, CAND1, CANX, CAPZA1, CASP3, CAST, CAV2, CBR4, CBX1, CCDC14, CCDC174, CCDC28A, CCDC93, CCN2, CCNB1, CCNB1IP1, CCNB2, CCND2, CCNE2, CCNY, CCT2, CCT5,
CCT6A, CCT7, CD164, CD276, CD59, CD63, CDC123, CDC14B, CDC14C, CDC26, CDC42, CDC42SE1, CDCA5, CDK1, CDK4, CDK7, CDKN2C, CEBPA, CELF1, CELF2, CENPK, CENPP, CENPS, CENPS-CORT, CENPV,
CENPW, CEP20, CEPT1, CERS2, CFAP97, CFL1, CGGBP1, CHCHD1, CHCHD2, CHCHD2P9, CHD1L, CHEK2, CHIC2, CHMP1B, CHMP2A, CHMP5, CHPT1, CHTOP, CIAO2A, CIAPIN1, CIB1, CISD1, CISD2, CKAP2, CKAP4,
CKB, CKS1B, CKS2, CLDND1, CLEC2D, CLNS1A, CLPB, CMAS, CMBL, CMSS1, CMTM6, CNBP, CNIH1, CNIH4, CNN3, CNOT11, CNOT7, CNP, CNPY2, CNPY3, COA3, COA6, COMMD6, COMMD9, COPB2,
COPS6, COPS9, COPZ1, COQ10B, COQ3, COQ7, COTL1, COX14, COX16, COX17, COX4I1, COX5A, COX5B, COX6A1, COX6B1, COX6C, COX7A2, COX7A2L, COX7A2P2, COX7B, COX7C, COX8A, COXFA4, CPE, CPSF4,
CRBN, CREBZF, CRIP3, CRYZ, CS, CSNK1A1, CSNK2B, CSRP2, CSTB, CSTF3, CTBP1, CTDSPL, CTNNA1, CTNNAL1, CTSA, CTTN, CUL5, CUTA, CWC22, CWF19L2, CXCR4, CYB5A, CYB5D2, CYCS, CYP51A1,
CYRIB, DAD1, DAPK3, DAXX, DAZAP2, DBI, DCBLD2, DCK, DDB1, DDB2, DDIAS, DDRGK1, DDT, DDTL, DDX17, DDX18, DDX27, DDX41, DDX46, DDX47, DDX56, DECR1, DEGS1, DEK, DENND11,
DENR, DERL2, DFFA, DGUOK, DHRSX, DHX15, DHX9, DIAPH1, DIS3, DKC1, DLG1, DLX2, DNAAF5, DNAJA1, DNAJA2, DNAJB6, DNAJC19, DNAJC25, DNAJC25-GNG10, DNAJC5, DNAJC7, DNAJC8, DNMT1, DPH3, DPH3P1,
DPH5, DPM1, DPM2, DPY19L1, DPY30, DR1, DRAM2, DRG1, DSE, DSTN, DTD1, DTX4, DUS1L, DUT, DYNC2H1, DYNLL1, DYNLRB1, DYNLT1, EBF3, EBP, ECHDC1, ECHS1, ECI2, EDEM1, EDF1,
EEF1A1, EEF1A1P5, EEF1B2, EEF1D, EEF1G, EEF2K, EGR1, EI24, EID1, EID2B, EIF1, EIF1AX, EIF1AY, EIF1B, EIF2B3, EIF2D, EIF2S2, EIF2S3, EIF2S3B, EIF3B, EIF3C, EIF3CL, EIF3D, EIF3E, EIF3G,
EIF3H, EIF3I, EIF3K, EIF3M, EIF4A2, EIF4B, EIF4E3, EIF4EBP1, EIF4ENIF1, EIF5, EIF5B, EIF6, ELK4, ELOA, ELOB, ELOF1, ELOVL4, ELP2, ELP5, EMC1, EMC4, EMC6, EMD, EMILIN2, EML4,
EMP2, EN2, ENAH, ENDOD1, ENO1, ENY2, EPM2AIP1, ERBIN, ERGIC2, ERGIC3, ERH, ERLIN2, ERMARD, ESD, ESYT1, ETFA, EXOC2, EXOC3, EXOSC7, EXOSC8, EZR, F11R, FAAP20, FABP5, FABP5P3,
FAF1, FAIM, FAM133A, FAM133B, FAM168B, FAM169A, FAM199X, FAM216A, FAM217B, FAM222B, FAM76A, FAM91A1, FANCI, FANCL, FARSB, FASTKD2, FAU, FBL, FBXO22, FBXO7, FDFT1, FDPS, FDX1, FEN1, FHL1,
FIS1, FKBP1A, FKBP1C, FKBP4, FOXO1, FREM2, FRMD8, FRMD8P1, FTH1, FTL, FUNDC1, FXYD6, FXYD6P3, FYN, GABARAP, GABARAPL2, GALK1, GALNT11, GAPDH, GAPVD1, GART, GAS7, GATAD1, GDI1, GDI2,
GFPT1, GFPT2, GGCT, GHITM, GIGYF2, GINS2, GINS4, GLE1, GLI3, GLO1, GLRX3, GLUL, GMNN, GMPPA, GNAS, GNAZ, GNG10, GNG12, GNG5, GNG5B, GNL3, GNL3L, GOLPH3L, GOT2, GPN3,
GPR107, GPR180, GPX1, GSDME, GSPT1, GSTM3, GSTO1, GSTP1, GTF2A2, GTF2E2, GTF2F2, GTF2H2, GTF2H2C, GTF2H2C_2, GTF2H5, GTF3C5, GTF3C6, GTPBP8, H2AZ1, H3-3A, H3-5, H4C1, H4C11, H4C12, H4C13,
H4C14, H4C15, H4C16, H4C2, H4C3, H4C4, H4C5, H4C6, H4C8, H4C9, HACD3, HAUS2, HAUS3, HAX1, HBS1L, HCCS, HDDC2, HDLBP, HEATR1, HELLS, HEMK1, HEXIM1, HIGD2A, HIGD2B, HINT1,
HLTF, HMBS, HMGA2, HMGB1, HMGB2, HMGCS1, HMGN1, HMGN2, HMGN3, HNRNPA0, HNRNPA1, HNRNPA1L2, HNRNPA1L3, HNRNPA2B1, HNRNPC, HNRNPCL1, HNRNPCL2, HNRNPCL4, HNRNPD, HNRNPDL, HNRNPF, HNRNPH1, HNRNPK, HNRNPL, HNRNPM,
HNRNPU, HNRNPUL1, HNRNPUL2, HPS5, HSBP1, HSD17B10, HSD17B7, HSDL2, HSF2, HSP90AA1, HSP90AA4P, HSP90AB1, HSP90AB3P, HSP90B1, HSP90B2P, HSPA8, HSPA9, HSPBP1, HSPD1, HSPE1, HYCC1, IARS2, ID1, ID2, IDH3A,
IER3IP1, IFITM1, IFITM2, IFITM3, IFNAR1, IFNGR2, IFT46, IGF2BP2, ILF2, IMMP1L, IMMT, IMP3, INPP1, INSR, INTS14, IP6K2, IQGAP1, IRF2BP2, ITGAE, ITM2B, ITPA, ITPRIPL2, JADE3, JAKMIP1, JAM3,
JPT1, KANK2, KARS1, KAT2A, KATNAL1, KBTBD8, KHSRP, KIDINS220, KIF1B, KIF2C, KIF5B, KLHDC10, KLHL42, KPNA1, KPNA2, KPNA4, KPNA6, KPNB1, KRAS, KRT18, KRT8, KRTCAP2, KTN1, LAMTOR2, LAMTOR4,
LAMTOR5, LAPTM4B, LCLAT1, LCMT2, LDHA, LDHB, LDLR, LDOC1, LEPROT, LGALS1, LINS1, LMAN1, LMAN2, LRIG1, LRP6, LRRC1, LRRC42, LRRC9, LSM1, LSM12, LSM14A, LSM2, LSM3, LSM5, LSM7,
LSS, LTA4H, LTV1, LUC7L, LUC7L2, LYAR, LYRM1, LYRM9, LYSET, LZTR1, M6PR, MAD2L1, MAD2L1BP, MAD2L2, MAGOHB, MAGT1, MAN1B1, MAP2K4, MAP3K13, MAP4, MAP7, MAP9, MARCKS, MAT2B, MATR3,
MCAT, MCM4, MCMBP, MCTS1, MCUR1, MDH1, MDH2, MDM4, MEA1, MEAF6, MED20, MED21, MED28, MED30, MED31, MED7, MED8, MESD, METTL25, MGST1, MGST3, MICOS10, MIDEAS, MIEN1, MIF,
MITD1, MLLT10, MLLT11, MMADHC, MMS22L, MOB4, MOCS2, MON2, MORF4L1, MORF4L2, MPC1, MPC2, MPDZ, MPHOSPH6, MPZL1, MRFAP1, MRFAP1L1, MRM2, MRM3, MRPL13, MRPL14, MRPL15, MRPL20, MRPL22, MRPL28,
MRPL3, MRPL32, MRPL33, MRPL36, MRPL39, MRPL40, MRPL42, MRPL43, MRPL47, MRPL48, MRPL50, MRPL51, MRPL53, MRPL55, MRPL57, MRPL9, MRPS12, MRPS14, MRPS16, MRPS18A, MRPS21, MRPS22, MRPS23, MRPS24, MRPS31,
MRPS33, MRPS7, MRRF, MSI1, MSN, MSRB1, MT1X, MT2A, MTCH2, MTCL2, MTDH, MTF2, MTFP1, MTPAP, MTPN, MXI1, MYDGF, MYL12A, MYL12B, MYL6, MYSM1, MZT1, NAA10, NAA11, NAA15,
NAA20, NAA38, NAA50, NACA, NAE1, NANS, NAP1L1, NARS1, NASP, NAT10, NAV2, NAXE, NCBP2, NCBP2L, NCBP3, NDC1, NDFIP2, NDUFA1, NDUFA10, NDUFA11, NDUFA13, NDUFA2, NDUFA3, NDUFA5, NDUFA6,
NDUFA7, NDUFA8, NDUFA9, NDUFAB1, NDUFAF5, NDUFB10, NDUFB11, NDUFB2, NDUFB3, NDUFB4, NDUFB6, NDUFB7, NDUFB8, NDUFB9, NDUFC1, NDUFC2, NDUFC2-KCTD14, NDUFS4, NDUFS5, NDUFS6, NDUFV2, NECAB1, NECAP2, NEDD8, NEIL3,
NEO1, NET1, NFRKB, NFU1, NFYC, NGLY1, NGRN, NHP2, NID1, NIPSNAP3A, NIPSNAP3B, NIT2, NKIRAS2, NME1, NME1-NME2, NME2, NME2P1, NME4, NMU, NOAZFP, NOL11, NOLC1, NOMO1, NOMO2, NOMO3,
NONO, NOP10, NOP56, NOP58, NPM1, NPRL2, NR2F2, NR3C1, NSD3, NUCKS1, NUCLEOLIN, NUDCD1, NUDCD2, NUDT1, NUDT5, NUFIP1, NUP133, NUP155, NUP50, NUP62CL, NUTF2, OAT, OAZ1, OCIAD2, ODC1,
ORC4, OSBPL6, OST4, OSTC, OTUB1, OXCT1, P4HB, P4HTM, PA2G4, PAF1, PAFAH1B2, PAICS, PAPSS1, PARK7, PARP1, PAXBP1, PCBD1, PCBP1, PCBP2, PCCB, PCDH10, PCLAF, PCNA, PCNP, PCYOX1,
PDCD5, PDCD6, PDCD7, PDCL, PDCL3, PDE3B, PDHA1, PDIA6, PDK3, PDLIM1, PDRG1, PDXDC1, PDXDC2P, PDXK, PDZD11, PEBP1, PEDS1, PEDS1-UBE2V1, PELI2, PET100, PEX14, PEX2, PEX6, PFDN2, PFDN5,
PFN1, PGAM1, PGAM4, PGAP4, PGK1, PGRMC2, PHB1, PHC2, PHF23, PHPT1, PICALM, PIGP, PIGX, PIH1D1, PIKFYVE, PIMREG, PIN4, PINK1, PIP4K2C, PITPNB, PKIG, PLCXD1, PLEC, PLEKHA1, PLGRKT,
PLPBP, PLS3, PLSCR1, PLXNA3, PMAIP1, PMPCB, PNO1, PNPO, POFUT1, POLA2, POLD2, POLE3, POLE4, POLR1D, POLR1H, POLR2B, POLR2D, POLR2F, POLR2G, POLR2H, POLR2I, POLR2J, POLR2J2, POLR2J3, POLR2L,
POLR3E, POLR3K, POMP, POP5, PPA1, PPHLN1, PPIA, PPIE, PPP1CA, PPP1CB, PPP1R1C, PPP1R2, PPP1R2B, PPP1R2P1, PPP2CA, PPP2R5D, PPP3CA, PRDM10, PRDX1, PRDX2, PRDX3, PRDX4, PRDX5, PRDX6, PREB,
PRELID3B, PREP, PRKDC, PRMT5, PRPF3, PRPF38A, PRPS1, PRPS2, PRR11, PRR13, PRRC2B, PRXL2A, PSAT1, PSMA1, PSMA2, PSMA3, PSMA4, PSMA5, PSMA6, PSMA7, PSMB1, PSMB2, PSMB3, PSMB5, PSMB6,
PSMB7, PSMC2, PSMC5, PSMD1, PSMD12, PSMD14, PSMD8, PSMD9, PSME1, PSME2, PSMG2, PSMG3, PSMG4, PTBP2, PTGES3, PTGFRN, PTMA, PTP4A2, PTPN11, PTPN21, PTPRF, PTPRS, PTRH2, PTRHD1, PTS,
PTTG1, PTTG2, PTTG3P, PUM2, PUS7, PWP2, RAB10, RAB11A, RAB1B, RAB1C, RAB21, RAB33B, RAB34, RAB5B, RAB6A, RAB6C, RAB6D, RAB7A, RAB9A, RABIF, RAC1, RACGAP1, RACK1, RAD23B, RAD51AP1,
RAD51C, RAD54B, RAD9A, RALGAPA1, RALGAPB, RAN, RANBP1, RANBP2, RAP2B, RBBP4, RBBP7, RBIS, RBM12, RBM18, RBM20, RBM3, RBM38, RBM39, RBMX, RBMX2, RBX1, RCC2, RCHY1, RDH10, RDM1,
RELL1, RFC4, RFK, RGS10, RHEB, RHNO1, RHOA, RHOG, RIDA, RIOK1, RIOK2, RMDN1, RNASEH2C, RNASEK, RND3, RNF13, RNF181, RNF187, RNF4, RNPC3, RO60, ROMO1, RPA2, RPA3, RPAIN,
RPL10A, RPL11, RPL12, RPL13, RPL13A, RPL14, RPL15, RPL17, RPL18, RPL18A, RPL19, RPL21, RPL22, RPL23, RPL23A, RPL24, RPL27, RPL27A, RPL29, RPL3, RPL30, RPL31, RPL32, RPL34, RPL35A,
RPL36, RPL36A, RPL36AL, RPL37, RPL37A, RPL37AP8, RPL38, RPL39, RPL4, RPL5, RPL6, RPL7, RPL7A, RPL8, RPL9, RPLP0, RPLP0P6, RPLP1, RPLP2, RPN2, RPP30, RPS10, RPS11, RPS12, RPS13,
RPS14, RPS15, RPS15A, RPS16, RPS17, RPS18, RPS19, RPS2, RPS20, RPS21, RPS23, RPS25, RPS26, RPS26P11, RPS27, RPS27A, RPS27L, RPS28, RPS29, RPS3, RPS3A, RPS4X, RPS5, RPS6, RPS7,
RPS8, RPS9, RPSA, RPSA2, RRM1, RRM2, RRP1B, RSU1, RTF1, RTF2, RTKN2, RTL9, RTN3, RTN4, RTRAF, RUVBL1, RWDD2A, S100A10, S100A13, S100PBP, SAAL1, SACK1D, SACS, SAR1A, SAR1B,
SARNP, SAT1, SC5D, SCAMP3, SCD, SCML2, SCO1, SCOC, SCP2, SDCCAG8, SDHAF3, SDHB, SDHD, SDR39U1, SEC13, SEC61B, SEC61G, SEH1L, SELENOK, SELENOM, SELENOP, SELENOS, SEPHS1, SEPTIN7, SERBP1,
SERF2, SERPINB1, SET, SETD5, SETSIP, SF3A3, SF3B5, SF3B6, SFPQ, SFXN1, SH3BGRL, SH3GLB1, SH3KBP1, SH3RF1, SHMT2, SIKE1, SIMC1, SINHCAF, SKA1, SKA2, SKAP2, SKIC8, SKP1, SKP2, SLC16A10,
SLC1A3, SLC20A1, SLC25A17, SLC25A3, SLC25A33, SLC25A5, SLC35B1, SLC36A1, SLC39A6, SLC49A4, SLC50A1, SLC66A3, SLC71A2, SLIRP, SLTM, SMAD5, SMARCC2, SMARCE1, SMC2, SMIM10L1, SMIM20, SMIM7, SMS, SMU1, SMURF2,
SNRPA1, SNRPB, SNRPB2, SNRPC, SNRPD1, SNRPD2, SNRPD3, SNRPE, SNRPF, SNRPG, SNRPGP15, SNTB2, SNU13, SNX3, SNX5, SNX6, SOD1, SORT1, SOX11, SOX4, SP100, SPART, SPATS2, SPCS3, SPPL3,
SPR, SPTBN5, SQSTM1, SRCAP, SRD5A3, SREK1, SRI, SRM, SRP14, SRP9, SRPK2, SRPRB, SRRM1, SRSF11, SRSF2, SRSF3, SRSF6, SS18L2, SSB, SSBP1, SSBP2, SSR1, SSR2, SSR3, SSR4,
SSRP1, SSU72, ST6GALNAC4, STAG2, STARD7, STARD8, STEAP1, STEAP1B, STIP1, STK38L, STMN1, STMP1, STOML2, STRAP, STT3A, STX8, SUB1, SUCLG1, SUMO1, SUMO2, SUN1, SUPT6H, SURF4, SUSD6, SYF2,
SZRD1, TADA1, TAF9, TAGLN2, TALDO1, TAOK1, TARBP2, TARS1, TASP1, TATDN1, TBCA, TBCB, TBCC, TCEAL9, TCF19, TCOF1, TCP1, TDG, TECR, TEX30, TFCP2, TFDP1, TFDP3, TGFBR1, THADA,
THAP12, THAP2, THAP3, THNSL1, THOC2, THOC7, THRAP3, THUMPD3, TIA1, TIAL1, TIMCC, TIMM10, TIMM13, TIMM17A, TIMM23, TIMM23B, TIMM8B, TIMP1, TJP1, TLK1, TM2D1, TM2D3, TMA16, TMA7, TMA7B,
TMBIM4, TMBIM6, TMCO1, TMED4, TMEM106C, TMEM11, TMEM138, TMEM141, TMEM144, TMEM147, TMEM14A, TMEM14B, TMEM14C, TMEM14DP, TMEM14EP, TMEM163, TMEM167A, TMEM167B, TMEM179B, TMEM18, TMEM183A, TMEM183BP, TMEM208, TMEM214, TMEM230,
TMEM256, TMEM258, TMEM50A, TMEM50B, TMEM60, TMEM98, TMOD3, TMPO, TMSB10, TMSB15A, TMSB4X, TMX1, TNFRSF10A, TNFRSF10B, TNFRSF10C, TNFRSF10D, TNPO1, TOM1L1, TOMM20, TOMM22, TOMM5, TOMM6, TOMM7, TOP2A, TP53,
TPI1, TPM1, TPM4, TPRKB, TPST2, TPT1, TPT1P8, TPX2, TRA2A, TRA2B, TRAPPC1, TRAPPC2, TRAPPC2L, TRAPPC4, TRIAP1, TRIM33, TRIR, TRMT10C, TRMT112, TRMT5, TROAP, TSG101, TSLIG1, TSN, TSPYL1,
TSPYL6, TTC1, TTC33, TUBA1B, TUBA1C, TUBB, TUBB2B, TUFM, TXN, TXN2, TXNDC17, TXNDC9, TXNL4A, TXNRD1, UBA1, UBA3, UBA52, UBA6, UBB, UBC, UBE2B, UBE2E3, UBE2G1, UBE2I, UBE2N,
UBE2NL, UBE2T, UBE2V2, UBL7, UBP1, UCHL5, UFC1, UFM1, UFSP2, UHRF1, UHRF2, UMPS, UNC50, UNG, UNK, UQCC2, UQCC5, UQCR10, UQCR11, UQCRB, UQCRFS1, UQCRFS1P1, UQCRH, UQCRHL, UQCRQ,
URI1, UROD, USO1, USP14, USP8, USP9X, USP9Y, UTP11, UTP23, UTP4, UXT, VAPA, VAPB, VCAN, VCP, VDAC1, VDAC2, VDAC3, VIM, VMA21, VPS25, VPS29, VPS35, VPS35L, VPS41,
VRK1, WDFY1, WDR1, WDR33, WDR75, WDR83OS, WEE1, WFS1, WNK1, WTAP, XBP1, XPO1, XRCC5, XRCC6, XRN2, XTBD1, YARS1, YBX1, YIPF1, YTHDC1, YWHAB, YWHAE, YWHAQ, YWHAZ, ZBTB44,
ZC3H4, ZC3HAV1, ZCCHC10, ZDHHC12, ZDHHC6, ZFAND6, ZFP62, ZFP91, ZFR, ZFYVE28, ZGRF1, ZIC5, ZNF106, ZNF124, ZNF136, ZNF184, ZNF207, ZNF322, ZNF410, ZNF532, ZNF593, ZNF667, ZNF670, ZNF706, ZNG1A,
ZNG1B, ZNG1C, ZNG1E, ZNG1F, ZNHIT3, ZWILCH, ZWINT
